sulfadiazine
Homo sapiens, DSigDB

Evidence: PubChem bioassay activity

Targets (1):
- PTBP1 (polypyrimidine tract binding protein 1)
